microRNA set: quinolinate metabolic process (GO:0046874)
Species: Homo sapiens
Database: miEAA, GO Annotations indirect mature

microRNAs (30):
- hsa-miR-1252-5p
- hsa-miR-128-1-5p
- hsa-miR-128-2-5p
- hsa-miR-143-3p
- hsa-miR-146a-5p
- hsa-miR-146b-5p
- hsa-miR-185-5p
- hsa-miR-197-5p
- hsa-miR-3132
- hsa-miR-3529-5p
- hsa-miR-379-5p
- hsa-miR-3919
- hsa-miR-4306
- hsa-miR-4644
- hsa-miR-4722-5p
- hsa-miR-4770
- hsa-miR-4773
- hsa-miR-4781-5p
- hsa-miR-4787-5p
- hsa-miR-4795-5p
- hsa-miR-5192
- hsa-miR-589-5p
- hsa-miR-6088
- hsa-miR-6502-3p
- hsa-miR-6721-5p
- hsa-miR-6770-5p
- hsa-miR-6781-5p
- hsa-miR-6835-5p
- hsa-miR-7153-5p
- hsa-miR-744-5p
